ribosome assembly (GO:0042255)
Saccharomyces cerevisiae, YeastEnrichr library GO Biological Process 2018

Set type: genes annotated to a Gene Ontology biological process

Genes (66):
RPS19B, RPL12A, RIX1, RLP24, RPF1, MRT4, RPL6A, RPL5, RPL3, RPS27A, REX4, RPS5, IPI3, MAK21, RSA4, YVH1, RPL6B, RPS28B, RPF2, DRS2, RSM19, SSF2, RPL12B, MRPL19, RPL40A,
MAK11, RPS19A, SPB4, RPS31, RPL25, RPS26B, RSA1, HPM1, RPL11A, RPS10B, RRP7, RIA1, RPS27B, RPL24A, NSR1, RPL24B, RPS0B, RPL11B, RPL40B, RSM7, RPS28A, RPS10A, RPP0, RPS14B, IPI1,
RPS0A, SDO1, BRX1, RPS11A, TIF5, MRPS18, SSF1, REA1, RPS14A, RPL10, LSG1, RPS26A, DRS1, FUN12, RPS11B, RSA3
